Organism: Homo sapiens
Source: Enrichr library ENCODE TF ChIP-seq 2015 (part 2 of 2)
Set type: target genes near binding peaks of a transcription factor in ChIP experiments
Resource: http://genome.ucsc.edu/ENCODE/downloads.html

Genes, continued:
MIPOL1, MIR1181, MIR1226, MIR1227, MIR1229, MIR1238, MIR126, MIR1291, MIR145, MIR17HG, MIR1915, MIR197, MIR210, MIR2117, MIR2277, MIR23AHG, MIR24-2, MIR27A, MIR2861, MIR3131, MIR3175, MIR3185, MIR3187, MIR3199-1, MIR320A,
MIR330, MIR339, MIR33A, MIR3676, MIR3714, MIR3936HG, MIR3939, MIR3943, MIR4252, MIR4258, MIR4279, MIR4292, MIR4316, MIR4322, MIR4449, MIR4453HG, MIR4460, MIR4479, MIR4497, MIR4519, MIR4523, MIR4658, MIR4665, MIR4669, MIR4707,
MIR4728, MIR4754, MIR4760, MIR4761, MIR4783, MIR503, MIR542, MIR564, MIR599, MIR612, MIR632, MIR658, MIR744, MIR935, MIR938, MIRLET7A1, MIRLET7BHG, MIRLET7E, MIS18A, MIX23, MKKS, MKNK2, MKRN2, MLF1, MLH1,
MLLT1, MLLT10, MLLT6, MLXIP, MLXIPL, MMAB, MMACHC, MMP15, MMP16, MMP28, MMS22L, MNX1, MNX1-AS1, MOAP1, MOB1A, MOB1B, MOB3A, MOCOS, MOCS2, MOCS3, MOGAT1, MOGS, MOK, MON1B, MORC1,
MORC2-AS1, MOSPD1, MPG, MPHOSPH10, MPHOSPH6, MPHOSPH8, MPLKIP, MPPED2, MPST, MPV17, MRE11, MRFAP1, MRNIP, MROH1, MRPL10, MRPL15, MRPL17, MRPL21, MRPL22, MRPL24, MRPL30, MRPL32, MRPL33, MRPL36, MRPL37,
MRPL39, MRPL41, MRPL44, MRPL45, MRPL45P2, MRPL50, MRPL52, MRPS10, MRPS16, MRPS17, MRPS18A, MRPS23, MRPS24, MRPS26, MRPS31, MRPS33, MRPS34, MRPS6, MSANTD2, MSANTD3, MSH2, MSH4, MSL1, MSL3, MSMO1,
MSRB3, MST1, MST1R, MSTO1, MSTO2P, MT2A, MTA1, MTAP, MTDH, MTERF1, MTF2, MTFR2, MTHFD1, MTHFD1L, MTHFD2L, MTMR12, MTMR14, MTMR7, MTNAP1, MTOR, MTPN, MTRF1, MTRFR, MTSS1, MTTP,
MTVR2, MTX1, MUC1, MUL1, MUS81, MVP, MX1, MXI1, MXRA7, MYBL1, MYBL2, MYC, MYCBP, MYCBP2, MYL12B, MYL5, MYL7, MYLK, MYLK-AS1, MYO18A, MYO1C, MYO1E, MYO6, MYO9A, MYORG,
MYZAP, MZB1, N4BP2, N4BP2L2, N4BP3, NAA25, NAA35, NAA40, NAA60, NABP1, NABP2, NACA2, NACC1, NACC2, NADSYN1, NAGA, NAIF1, NAMPT, NANOS1, NANP, NANS, NAP1L2, NAP1L4, NAP1L5, NAPRT,
NASP, NAT14, NBEA, NBEAL1, NBEAL2, NBL1, NBPF11, NBPF3, NBR2, NCAPG, NCBP2, NCK1, NCK2, NCOA3, NCOA6, NCOR2, NCR3LG1, NDFIP1, NDOR1, NDUFA1, NDUFA3, NDUFA5, NDUFA7, NDUFAF1, NDUFAF5,
NDUFAF6, NDUFAF7, NDUFB3, NDUFB6, NDUFB8, NDUFB9, NDUFS3, NDUFS6, NEBL, NECAB1, NECAB3, NECAP1, NECTIN2, NEDD4L, NEIL2, NEK10, NEK4, NEK9, NELFA, NELFCD, NES, NETO2, NEU3, NEURL2, NF1,
NFATC2, NFATC3, NFE2, NFIX, NFKBIZ, NFRKB, NGFR, NGLY1, NGRN, NHLRC1, NHLRC2, NHLRC3, NHSL1, NIBAN3, NICOL1, NIFK, NIN, NINJ1, NIP7, NIPAL3, NIPBL, NIPSNAP2, NISCH, NKD1, NKTR,
NKX3-2, NLN, NLRP2, NLRX1, NME9, NMNAT3, NMT1, NMT2, NMU, NOC3L, NOC4L, NOD1, NOL10, NOL11, NOM1, NOMO1, NOP2, NOP56, NOPCHAP1, NOTCH2NLA, NOTCH3, NOX5, NPAS2, NPAS3, NPB,
NPC1, NPEPPS, NPHP1, NPHP4, NPL, NPM3, NPPB, NPPC, NPRL2, NPRL3, NPSR1, NPTN, NPTX1, NR1D2, NR4A3, NR6A1, NRF1, NRG4, NRGN, NRM, NRN1L, NRP2, NRSN2, NSA2, NSDHL,
NSF, NSL1, NSMCE2, NSMCE3, NSMF, NSRP1, NSUN3, NSUN4, NSUN5P1, NTAN1, NTN1, NTN4, NTPCR, NTSR1, NUAK2, NUB1, NUDCD1, NUDT1, NUDT16, NUDT2, NUDT4B, NUDT9, NUF2, NUFIP1, NUMB,
NUP107, NUP133, NUP153, NUP188, NUP214, NUP85, NUP93, NUSAP1, NUTM2G, NVL, NXF1, NXT1, OAS1, OAS3, OASL, OAZ1, OAZ2, OAZ3, OBSL1, OCIAD2, OCRL, ODC1, OGDHL, OGFRL1, OGG1,
OGT, OIP5, OLA1, OLFM1, OPA1, OPLAH, OPRD1, OR7E5P, ORAI2, ORC1, ORC2, ORC3, ORC5, OSBPL11, OSBPL2, OSBPL6, OSBPL7, OSBPL8, OSER1, OSGEP, OST4, OSTC, OSTM1, OTUB2, OTULINL,
OVCA2, OVOL2, OXR1, OXSM, P2RY1, P2RY2, P4HA2, PABIR1, PABIR3, PABPC1L, PABPC1L2A, PABPC4L, PACRGL, PACSIN2, PAEP, PAFAH1B2, PAICS, PAIP2, PAK5, PALB2, PALD1, PALS2, PAN2, PANK3, PAPOLA,
PAPOLB, PAPSS1, PARD6G, PARK7, PARP16, PARPBP, PASK, PAX5, PAXBP1, PAXBP1-AS1, PBK, PBX2, PC, PCCA, PCDH19, PCDHB11, PCDHB13, PCDHGA12, PCDHGB5, PCGF3, PCMTD2, PCNT, PCNX3, PCOLCE2, PCSK1N,
PCYT1A, PCYT2, PDAP1, PDE7B, PDHA1, PDIA3, PDIA4, PDIA6, PDK1, PDK3, PDK4, PDLIM1, PDLIM3, PDLIM7, PDS5B, PDSS2, PDXDC1, PDXP, PDZK1IP1, PEBP1, PECR, PEDS1, PEDS1-UBE2V1, PELI1, PELI2,
PEMT, PER2, PER3, PEX10, PEX11G, PEX19, PEX3, PEX39, PFAS, PFDN1, PFKFB3, PFN2, PGAM1, PGAM5, PGAP3, PGD, PGF, PGGT1B, PGK1, PGLYRP2, PGM2, PGM2L1, PGM3, PGS1, PHB1,
PHF1, PHF21B, PHF2P1, PHIP, PHOSPHO1, PHRF1, PI4KA, PIAS1, PIAS2, PIEZO1, PIGA, PIGG, PIGH, PIGQ, PIGZ, PIH1D1, PIK3C3, PIK3CA, PIK3R1, PIK3R5, PIKFYVE, PILRB, PIN1, PIP5K1C, PITHD1,
PITPNA, PITPNB, PJA2, PKHD1L1, PKIG, PKN1, PKN3, PKP1, PLA2G12A, PLA2G3, PLA2G4F, PLA2G6, PLAA, PLBD2, PLCB3, PLCG2, PLD1, PLD2, PLD6, PLEC, PLEK2, PLEKHA2, PLEKHA4, PLEKHF2, PLEKHG3,
PLEKHH1, PLEKHH2, PLEKHJ1, PLEKHM1P1, PLEKHM2, PLEKHM3, PLEKHO1, PLIN3, PLIN5, PLK2, PLK3, PLPPR1, PLS1, PLXNB2, PMAIP1, PML, PMM2, PMPCB, PMS2P3, PMVK, PNMA2, PNN, PNPLA2, PNPLA4, PNPLA6,
PNPLA7, PNPO, PODNL1, POGK, POGLUT2, POLA1, POLA2, POLD2, POLG2, POLM, POLR1C, POLR1E, POLR1H, POLR2D, POLR2F, POLR2J4, POLR2K, POLR2L, POLR3D, POLR3K, POM121, POM121C, POM121L12, POM121L2, POP5,
POPDC1, POPDC3, PORCN, POU3F1, PPA1, PPARGC1B, PPCS, PPFIA2, PPFIBP1, PPHLN1, PPIB, PPIE, PPM1E, PPM1G, PPM1K, PPM1M, PPP1R13B, PPP1R14C, PPP1R15A, PPP1R21, PPP1R3C, PPP2R1B, PPP2R2A, PPP2R3C, PPP3CA-DT,
PPP4R2, PPP4R3A, PPP4R3B, PPP4R4, PPP6R2, PPP6R3, PPTC7, PPWD1, PRCC, PRCP, PRDM15, PRDM2, PRDM5, PRDM9, PRDX1, PRDX4, PRDX6, PRECSIT, PRELID2, PRELID3B, PREP, PREPL, PRICKLE3, PRIM2, PRIMPOL,
PRKAA1, PRKACA, PRKAR2B, PRKCA, PRKCD, PRKCE, PRKCG, PRKCI, PRKRA, PRKRIP1, PRMT2IP, PRMT5, PRMT7, PRMT9, PROM2, PRORSD1P, PROSER2, PROSER3, PRPF19, PRPF38A, PRPF38B, PRPF4, PRPF6, PRR11, PRR13,
PRR16, PRR22, PRR23B, PRR23C, PRR25, PRRG2, PRRG4, PRSS35, PRTG, PRUNE2, PSCA, PSG8, PSMA5, PSMB7, PSMC3IP, PSMD2, PSMD4, PSMD9, PSME1, PSME3, PSME4, PSMG1, PSMG3-AS1, PSPN, PSTPIP2,
PTAR1, PTCD2, PTDSS1, PTGER2, PTGER3, PTGES3, PTK6, PTPN1, PTPN12, PTPN13, PTPN18, PTPRCAP, PTPRS, PTRHD1, PUF60, PUM1, PUM3, PURA, PUS3, PVT1, PWP2, PWWP2B, PXDNL, PXK, PYCR1,
PYCR3, PYGL, QARS, QRSL1, QSOX1, QSOX2, R3HCC1, R3HDM4, RAB10, RAB11B, RAB11FIP1, RAB12, RAB13, RAB15, RAB17, RAB19, RAB1A, RAB25, RAB28, RAB2B, RAB32, RAB33B, RAB35, RAB3B, RAB3IL1,
RAB40C, RAB43, RAB4A, RAB4B, RAB4B-EGLN2, RAB5C, RAB5IF, RAB8A, RABEP1, RABGAP1, RABGGTB, RABL2A, RABL2B, RAC1, RACGAP1, RAD18, RAD21L1, RAD51AP2, RAD51C, RAD9A, RADX, RAET1G, RAET1K, RALA, RALGAPA2,
RALGDS, RALGPS1, RALY, RALYL, RANBP1, RANBP2, RANBP6, RANBP9, RAP1B, RAPH1, RARS2, RASA3, RASAL2, RASGEF1A, RASGRP1, RASL10B, RASSF3, RASSF5, RB1, RBBP5, RBIS, RBL1, RBM15B, RBM18, RBM23,
RBM24, RBM27, RBM34, RBM4, RBM42, RBMS2, RBMX2, RBX1, RCC2, RCE1, RCHY1, RCL1, RECQL, REDIC1, RELL2, REM2, REPIN1, REPS2, RET, RETREG2, REV1, REV3L, RFC1, RFT1, RFTN1,
RFX2, RFX5, RGS17, RGS2, RGS6, RHBDD1, RHBDD2, RHBDF2, RHBDL2, RHBG, RHD, RHNO1, RHOD, RHPN1, RIBC2, RIC1, RICTOR, RIDA, RILP, RIMS3, RIN3, RIPK4, RLF, RLIM, RMC1,
RMI2, RNASE4, RND2, RNF115, RNF122, RNF135, RNF139, RNF144B, RNF151, RNF180, RNF181, RNF185, RNF2, RNF20, RNF220, RNF222, RNF24, RNF25, RNF26, RNF41, RNF43, RNFT1, RNGTT, RNPC3, RNPEPL1,
RNU12, RNU4ATAC, ROM1, ROPN1B, ROPN1L, RPAP1, RPAP2, RPE, RPF2, RPL10L, RPL12, RPL13A, RPL13AP5, RPL18A, RPL19, RPL21, RPL21P28, RPL23A, RPL23AP7, RPL24, RPL26L1, RPL3, RPL37, RPL39L, RPL7A,
RPLP0, RPP38-DT, RPPH1, RPS12, RPS13, RPS14, RPS15A, RPS16, RPS21, RPS25, RPS27L, RPS29, RPS3A, RPS6KA1, RPS6KA4, RPS6KB1, RPS6KB2, RPS6KC1, RPS9, RPSA, RPUSD4, RRAGA, RRAGC, RRAGD, RRAS,
RRBP1, RRM1, RRM2, RRN3, RRP1B, RSAD1, RSBN1L, RSF1, RSPRY1, RSU1, RTF1, RTF2, RTKN, RTL5, RTN1, RTN4R, RUNX1T1, RUSC1, RUSC1-AS1, RUSF1, RUVBL1, RWDD2A, RWDD2B, RWDD3, RWDD4,
RXRA, RYBP, RYK, S100A13, S100A14, S100A16, S100A2, S100P, S1PR2, S1PR5, SACK1E, SACK1G, SACK1H, SACM1L, SAFB, SAFB2, SAMD10, SAMD12, SAMD8, SAMM50, SAMTOR, SAP18, SAP30BP, SAPCD2, SAR1B,
SARS2, SAV1, SAYSD1, SCAF4, SCAMP1, SCAND3, SCAP, SCARB1, SCARNA12, SCARNA16, SCARNA4, SCD, SCFD1, SCG5, SCLY, SCMH1, SCN5A, SCN9A, SCNN1B, SCO1, SCRN3, SCYL2, SDF2L1, SDHA, SDHAP1,
SDHAP2, SDHAP3, SDHB, SDHC, SDSL, SEC22A, SEC23A, SEC23IP, SEC24B, SEC31A, SEC61G, SELENBP1, SELENOK, SELENOM, SELENON, SELENOO, SELENOS, SELENOW, SEMA3C, SEMA3E, SEMA3G, SEMA4B, SEMA4F, SEMA6A, SEMA7A,
SENP2, SENP5, SEPSECS, SEPTIN10, SEPTIN7P2, SEPTIN9, SERAC1, SERGEF, SERHL2, SERINC4, SERPINB5, SERPINB9, SERPINE1, SERTAD3, SERTAD4, SERTAD4-AS1, SESTD1, SETD1B, SETD3, SETDB2, SETX, SF3B3, SFMBT1, SFSWAP, SFXN2,
SFXN3, SFXN4, SGCB, SGO1, SGO2, SGTA, SH2B3, SH3BGR, SH3BGRL2, SH3BP2, SH3PXD2B, SH3TC1, SHARPIN, SHC1, SHC2, SHISA5, SHISA9, SHMT1, SIAH1, SIGLEC14, SIGMAR1, SIK1, SIK2, SIKE1, SIM2,
SIMC1, SIRAL1, SIRAL2, SIRT4, SIX1, SKA1, SKA2, SKAP1, SKAP2, SKIC3, SKIC8, SLC10A3, SLC10A7, SLC11A2, SLC12A2, SLC15A4, SLC16A9, SLC17A5, SLC19A1, SLC1A1, SLC1A4, SLC20A1, SLC20A2, SLC22A15, SLC22A17,
SLC25A1, SLC25A12, SLC25A23, SLC25A30, SLC25A33, SLC25A39, SLC25A4, SLC25A42, SLC25A44, SLC25A6, SLC27A4, SLC27A5, SLC2A13, SLC30A1, SLC30A4, SLC35B3, SLC35D2, SLC35D3, SLC35E4, SLC35F6, SLC35G1, SLC36A2, SLC37A2, SLC38A10, SLC38A4,
SLC38A6, SLC39A13, SLC3A2, SLC43A2, SLC44A3, SLC47A1, SLC4A10, SLC4A2, SLC50A1, SLC52A2, SLC52A3, SLC66A1, SLC66A2, SLC67A2, SLC68A1, SLC6A14, SLC6A6, SLC71A2, SLC7A14, SLC7A2, SLC7A6, SLC7A6OS, SLC8A3, SLC8B1, SLC9A5,
SLCO3A1, SLCO4A1, SLFN5, SLIRP, SLIT1, SLMO2-ATP5E, SLTM, SLU7, SLX4IP, SMAD9, SMAGP, SMARCA4, SMARCC1, SMARCD3, SMC3, SMC5, SMCO4, SMG1, SMG6, SMIM11, SMIM13, SMIM19, SMIM26, SMOX, SMPD1,
SMU1, SMURF2, SMYD2, SMYD3, SMYD4, SNAI1, SNAI2, SNAP25, SNAPC3, SNAR-H, SNHG10, SNHG15, SNHG8, SNORA17B, SNORA20, SNORA2C, SNORA38, SNORA40, SNORA48, SNORA53, SNORA59A, SNORA59B, SNORA63, SNORA70, SNORA71A,
SNORA7B, SNORA80E, SNORA84, SNORA9, SNORD103C, SNORD111, SNORD117, SNORD18C, SNORD1A, SNORD33, SNORD34, SNORD45B, SNORD50A, SNORD53, SNORD57, SNORD61, SNORD73A, SNORD8, SNORD92, SNRK, SNRNP200, SNRNP48, SNRPA1, SNTB2, SNU13,
SNX10, SNX16, SNX27, SNX4, SNX5, SNX6, SNX8, SNX9, SOCS1, SOCS5, SOD2, SORBS1, SORCS1, SORT1, SOWAHB, SOX18, SP110, SP2, SPACA9, SPAG1, SPAG17, SPAG6, SPAG8, SPAG9, SPATA16,
SPATA18, SPATA22, SPATA33, SPATA4, SPATA6, SPATA7, SPC24, SPC25, SPCS2, SPDYC, SPEF1, SPEF2, SPESP1, SPHK1, SPHK2, SPICE1, SPIN2B, SPIN3, SPINK2, SPMAP1, SPO11, SPOCD1, SPOCK1, SPON2, SPOPL,
SPOUT1, SPPL2A, SPPL2B, SPRED2, SPRY1, SPRYD3, SPRYD7, SPSB1, SPTAN1, SPTBN1, SPTLC1, SQLE, SQOR, SRCIN1, SREBF2, SRF, SRFBP1, SRGAP3, SRP14, SRP19, SRPRA, SRPRB, SRRM1, SRRM2, SRRM3,
SRSF10, SRSF11, SRSF6, SRXN1, SS18L1, SS18L2, SSBP3, SSBP4, SSRP1, SSTR1, SSU72, SSX2IP, ST3GAL3, ST3GAL4, ST3GAL5, ST7-OT4, ST7L, STAG3L3, STARD3NL, STARD4, STARD8, STAT2, STAT3, STAT6, STAU2,
STEAP3, STIM2, STIMATE, STIMATE-MUSTN1, STK11IP, STK24, STK25, STK39, STK4, STMN3, STMP1, STOM, STOML2, STON1, STOX2, STRADB, STRAP, STRBP, STX11, STX18, STX2, STX4, STXBP1, STXBP4, STXBP6,
STYK1, STYX, STYXL1, SUCLG2, SUGT1P3, SULT2B1, SUMO1, SUMO1P3, SUN2, SUOX, SUPT3H, SUPT4H1, SUPV3L1, SURF1, SURF2, SURF4, SURF6, SUSD1, SUSD2, SUSD6, SUV39H1, SUV39H2, SV2C, SWAP70, SYAP1,
SYCP3, SYN1, SYNJ2, SYNM, SYNPO2, SYNRG, SYT1, SYT3, SYT5, TAB3, TACR3, TADA2B, TAF10, TAF11, TAF12, TAF13, TAF15, TAF1A, TAF1B, TAF2, TAF7, TAF8, TAF9B, TAGLN2, TANC1,
TANGO6, TAOK2, TAOK3, TARDBP, TARS1, TARS2, TATDN1, TATDN3, TBC1D13, TBC1D15, TBC1D2B, TBC1D7, TBC1D9B, TBCCD1, TBCE, TBL1X, TBL2, TBX2, TBXAS1, TCAF2, TCEANC, TCF7L2, TCIRG1, TCOF1, TCTA,
TCTN1, TDG, TEC, TECPR2, TEF, TEFM, TEKT3, TELO2, TENM4, TENT2, TENT4B, TENT5A, TENT5B, TEP1, TERF1, TESK1, TET1, TEX14, TEX261, TEX55, TEX9, TFAM, TFAP2A, TFAP2E, TFB1M,
TFIP11, TFPT, TGDS, TGFBR1, TGIF2, TGS1, THADA, THAP11, THAP4, THAP6, THBD, THOC1, THOC5, THOC7, THOP1, THRAP3, THSD1P1, THUMPD3, TIA1, TICAM1, TICAM2, TICRR, TIGAR, TIGD3, TIMM10,
TIMM10B, TIMM13, TIMM17A, TIMM29, TIMM44, TIMP2, TINCR, TINF2, TJAP1, TK1, TK2, TKFC, TLCD3B, TLCD4-RWDD3, TLCD5, TLE4, TLR2, TLR5, TM9SF1, TM9SF2, TMA7, TMC5, TMC6, TMCC2, TMCC3,
TMCO1, TMCO4, TMED2, TMED4, TMED8, TMEM106A, TMEM107, TMEM120A, TMEM120B, TMEM121, TMEM121B, TMEM126A, TMEM127, TMEM131, TMEM131L, TMEM132A, TMEM135, TMEM138, TMEM139, TMEM147, TMEM14A, TMEM14B, TMEM150C, TMEM161B, TMEM165,
TMEM167B, TMEM177, TMEM18, TMEM181, TMEM183A, TMEM183BP, TMEM185A, TMEM185B, TMEM190, TMEM192, TMEM201, TMEM203, TMEM208, TMEM229B, TMEM234, TMEM25, TMEM250, TMEM258, TMEM35B, TMEM37, TMEM39A, TMEM41B, TMEM42, TMEM44, TMEM45A,
TMEM47, TMEM50A, TMEM50B, TMEM54, TMEM65, TMEM86A, TMEM8B, TMEM9, TMPRSS2, TMX3, TNFRSF11A, TNFSF9, TNIK, TNK2, TNPO2, TNRC6A, TNS1, TNS3, TNS4, TOB2P1, TOGARAM1, TOMM7, TOP3A, TOP3B, TOR1AIP2,
TP53INP2, TP53RK, TPCN1, TPD52L3, TPK1, TPM1, TPPP, TPRG1L, TPRKB, TPST2, TPT1, TRABD, TRADD, TRAF1, TRAF2, TRAF3, TRAF3IP2, TRAK2, TRAM2, TRAPPC11, TRAPPC13, TRAPPC14, TRAPPC2B, TRAPPC2L, TRAPPC3,
TRAPPC5, TREH, TRIM11, TRIM14, TRIM15, TRIM16L, TRIM21, TRIM23, TRIM28, TRIM3, TRIM32, TRIM38, TRIM47, TRIM55, TRIM59, TRIM8, TRIP4, TRIR, TRIT1, TRMO, TRMT1, TRMT10A, TRMT10C, TRMT44, TRMT5,
TRMT6, TRMT61A, TRNAU1AP, TRNP1, TRPC1, TRPC4, TRPC4AP, TSACC, TSC1, TSC2, TSC22D3, TSC22D4, TSEN2, TSEN54, TSLIG2, TSLIG3A, TSNAX, TSNAX-DISC1, TSPAN12, TSPAN5, TSPO, TSPYL2, TSPYL5, TSR3, TST,
TTBK2, TTC1, TTC16, TTC21B, TTC27, TTC3, TTC38, TTC39A, TTC39B, TTC8, TTC9C, TTF1, TTLL13, TTPA, TUBA1C, TUBA4A, TUBB2A, TUBB4A, TUBB4B, TUBD1, TUBGCP2, TUBGCP4, TUBGCP5, TULP3, TUSC2,
TVP23B, TWF2, TXLNG, TXNDC5, TXNDC9, TXNL1, TYW1, TYW1B, TYW3, U2SURP, UAP1, UBA1, UBA6, UBALD1, UBAP2L, UBB, UBE2A, UBE2C, UBE2D4, UBE2G2, UBE2I, UBE2N, UBE2T, UBE2V2, UBE2W,
UBE3A, UBE3C, UBE4A, UBE4B, UBFD1, UBL5, UBLCP1, UBOX5, UBR1, UBR3, UBR5, UBTD1, UBXN1, UBXN2A, UBXN7, UBXN8, UCHL3, UCHL5, UCK1, UEVLD, UGCG, UGDH, UGGT1, UGGT2, UGT1A10,
ULBP2, ULBP3, ULK1, ULK4, UNC13B, UNC5A, UPF1, UPF3B, UPK3B, UPK3BL1, UQCC1, UQCRQ, URB2, URM1, USB1, USP1, USP10, USP12, USP13, USP15, USP18, USP21, USP3, USP30, USP31,
USP39, USP48, USP49, USPL1, UST, UTP11, UTP18, UTP25, UTP3, UTP6, VAC14, VAMP4, VAV3, VAX2, VBP1, VCL, VCPKMT, VDAC3, VEZT, VGF, VGLL3, VMAC, VMO1, VOPP1, VPS11,
VPS13A, VPS13B, VPS13C, VPS13D, VPS18, VPS29, VPS33A, VPS37C, VPS39, VPS4A, VPS53, VPS72, VSIG10, VTA1, VTI1B, VTN, VWA1, VWA3B, VWA8, WARS1, WARS2, WASF3, WASHC5, WASL, WBP11,
WDCP, WDPCP, WDR13, WDR17, WDR18, WDR20, WDR24, WDR33, WDR48, WDR55, WDR7, WDR70, WDR76, WDR77, WDR83, WDR89, WDR90, WDR91, WDSUB1, WFDC10A, WFDC13, WFDC3, WFDC9, WFS1, WHRN,
WIPF2, WIPI2, WLS, WNK1, WNT4, WNT5A, WNT7B, WNT9B, WTIP, WWC2-AS2, WWP1, WWP2, WWTR1-AS1, XG, XK, XKR6, XKR8, XPO7, XRCC2, XRCC5, XRN1, XRN2, XRRA1, XTBD1, XYLT2,
YAE1, YBX2, YIF1A, YIPF2, YIPF4, YIPF5, YIPF6, YJU2, YKT6, YPEL2, YTHDC1, YTHDC2, YWHAB, YWHAG, YWHAH, ZBTB17, ZBTB20-AS1, ZBTB3, ZBTB34, ZBTB44, ZBTB45, ZBTB47, ZBTB49, ZBTB6, ZBTB7A,
ZBTB8B, ZC3H12A, ZC3H18, ZC3H7B, ZC3HC1, ZCCHC7, ZCRB1, ZDHHC18, ZDHHC22, ZDHHC23, ZDHHC3, ZDHHC6, ZDHHC7, ZFAND2B, ZFAND3, ZFAS1, ZFAT, ZFHX2, ZFP3, ZFPL1, ZFTA, ZFYVE16, ZFYVE27, ZFYVE28, ZFYVE9,
ZIC5, ZKSCAN8, ZMAT3, ZMAT4, ZMIZ1, ZMIZ2, ZMPSTE24, ZMYM1, ZMYM4, ZMYND10, ZNF101, ZNF112, ZNF12, ZNF132, ZNF14, ZNF141, ZNF142, ZNF143, ZNF160, ZNF169, ZNF182, ZNF20, ZNF205, ZNF207, ZNF211,
ZNF224, ZNF225, ZNF226, ZNF227, ZNF230, ZNF234, ZNF254, ZNF256, ZNF264, ZNF266, ZNF277, ZNF281, ZNF284, ZNF285, ZNF292, ZNF296, ZNF300, ZNF300P1, ZNF321P, ZNF324, ZNF331, ZNF333, ZNF335, ZNF346, ZNF347,
ZNF350, ZNF37BP, ZNF408, ZNF41, ZNF415, ZNF417, ZNF432, ZNF436, ZNF436-AS1, ZNF44, ZNF440, ZNF442, ZNF444, ZNF445, ZNF45, ZNF460, ZNF461, ZNF467, ZNF48, ZNF486, ZNF491, ZNF503, ZNF510, ZNF512, ZNF517,
ZNF526, ZNF527, ZNF528, ZNF543, ZNF546, ZNF547, ZNF554, ZNF559-ZNF177, ZNF562, ZNF566, ZNF568, ZNF57, ZNF571, ZNF573, ZNF585A, ZNF585B, ZNF587, ZNF594, ZNF595, ZNF597, ZNF600, ZNF605, ZNF606, ZNF610, ZNF620,
ZNF621, ZNF622, ZNF623, ZNF625, ZNF625-ZNF20, ZNF663P, ZNF674, ZNF684, ZNF69, ZNF691, ZNF692, ZNF700, ZNF703, ZNF706, ZNF707, ZNF709, ZNF711, ZNF718, ZNF726, ZNF740, ZNF749, ZNF750, ZNF761, ZNF763, ZNF764,
ZNF765, ZNF773, ZNF774, ZNF778, ZNF781, ZNF783, ZNF784, ZNF787, ZNF789, ZNF791, ZNF8, ZNF805, ZNF816, ZNF816-ZNF321P, ZNF821, ZNF829, ZNF830, ZNF843, ZNF845, ZNF846, ZNF878, ZNF880, ZNF890P, ZNFX1, ZNG1C,
ZNG1E, ZNHIT3, ZNHIT6, ZPBP, ZPR1, ZRSR2, ZSCAN21, ZSCAN25, ZSCAN5A, ZSWIM3, ZSWIM4, ZWINT

Gene list: POLR2A MCF-7 hg19
